Transcription factor: Pcgf6 (polycomb group ring finger 6)
Species: Mus musculus
Database: TransmiR v3, ChIP-seq

Level 1: binding at a predicted promoter (45):
mmu-mir-101c, mmu-mir-1192, mmu-mir-12194, mmu-mir-17, mmu-mir-18a, mmu-mir-1902, mmu-mir-1932, mmu-mir-1933, mmu-mir-1942, mmu-mir-1951, mmu-mir-1970b, mmu-mir-19a, mmu-mir-19b-1, mmu-mir-20a, mmu-mir-21a, mmu-mir-3057, mmu-mir-3062, mmu-mir-3473d, mmu-mir-455, mmu-mir-5130, mmu-mir-5627, mmu-mir-592, mmu-mir-6236, mmu-mir-6369, mmu-mir-6409,
mmu-mir-6546, mmu-mir-672, mmu-mir-688, mmu-mir-6910, mmu-mir-6930, mmu-mir-6934, mmu-mir-6941, mmu-mir-6944, mmu-mir-7018, mmu-mir-7021, mmu-mir-7025, mmu-mir-7047, mmu-mir-7216, mmu-mir-8099-1, mmu-mir-8109, mmu-mir-8115, mmu-mir-9-3, mmu-mir-92a-1, mmu-mir-9718, mmu-mir-9b-3

Level 2: binding at a promoter supported by high-throughput data (45):
mmu-mir-7065 mmu-mir-7071 mmu-mir-30c-2 mmu-let-7f-1 mmu-let-7d mmu-let-7a-1 mmu-mir-211 mmu-mir-5619 mmu-mir-6961 mmu-mir-7033 mmu-mir-30a mmu-mir-6975 mmu-mir-7652 mmu-mir-7214 mmu-mir-692-1 mmu-mir-3971 mmu-mir-7042 mmu-mir-339 mmu-mir-763 mmu-mir-7663 mmu-mir-8092 mmu-mir-1247 mmu-mir-6384 mmu-mir-1934 mmu-mir-3069
mmu-mir-7674 mmu-mir-6898 mmu-mir-6371 mmu-mir-6901 mmu-mir-6977 mmu-mir-32 mmu-mir-7a-1 mmu-mir-3084-2 mmu-mir-8104 mmu-mir-193a mmu-mir-1938 mmu-mir-5624 mmu-mir-340 mmu-mir-491 mmu-mir-186 mmu-mir-7665 mmu-mir-7068 mmu-let-7g mmu-mir-8094 mmu-mir-717
